Organism: Homo sapiens
Source: Human Phenotype Ontology gene annotations

Genes with this phenotype in their diseases (32):
- UBE2T (ubiquitin conjugating enzyme E2 T): Fanconi anemia (ORPHA:84, occasional)
- BRCA1 (BRCA1 DNA repair associated): Fanconi anemia (ORPHA:84, occasional)
- FANCG (FA complementation group G): Fanconi anemia (ORPHA:84, occasional)
- FANCM (FA complementation group M): Fanconi anemia (ORPHA:84, occasional)
- RAD51C (RAD51 paralog C): Fanconi anemia (ORPHA:84, occasional)
- FANCC (FA complementation group C): Fanconi anemia (ORPHA:84, occasional)
- UBE2A (ubiquitin conjugating enzyme E2 A): X-linked intellectual disability, Nascimento type (ORPHA:163956, occasional)
- HNRNPH1 (heterogeneous nuclear ribonucleoprotein H1): neurodevelopmental disorder with craniofacial dysmorphism and skeletal defects (OMIM:620083, 1/1)
- TLL1 (tolloid like 1): Atrial septal defect, ostium primum type (ORPHA:99106, occasional)
- RFWD3 (ring finger and WD repeat domain 3): Fanconi anemia (ORPHA:84, occasional)
- SMARCA2 (SWI/SNF related BAF chromatin remodeling complex subunit ATPase 2): Nicolaides-Baraitser syndrome (ORPHA:3051, frequent)
- FANCB (FA complementation group B): Fanconi anemia (ORPHA:84, occasional)
- PIGL (phosphatidylinositol glycan anchor biosynthesis class L): CHIME syndrome (ORPHA:3474, occasional)
- PALB2 (partner and localizer of BRCA2): Fanconi anemia (ORPHA:84, occasional)
- MAD2L2 (mitotic arrest deficient 2 like 2): Fanconi anemia (ORPHA:84, occasional)
- ERCC4 (ERCC excision repair 4, endonuclease catalytic subunit): Fanconi anemia (ORPHA:84, occasional)
- FAAP100 (FA core complex associated protein 100): Fanconi anemia (ORPHA:84, occasional)
- FANCE (FA complementation group E): Fanconi anemia (ORPHA:84, occasional)
- SLX4 (SLX4 structure-specific endonuclease subunit): Fanconi anemia (ORPHA:84, occasional)
- FANCD2 (FA complementation group D2): Fanconi anemia (ORPHA:84, occasional)
- FANCF (FA complementation group F): Fanconi anemia (ORPHA:84, occasional)
- FANCI (FA complementation group I): Fanconi anemia (ORPHA:84, occasional)
- BRCA2 (BRCA2 DNA repair associated): Fanconi anemia (ORPHA:84, occasional)
- BRIP1 (BRCA1 interacting DNA helicase 1): Fanconi anemia (ORPHA:84, occasional)
- FANCA (FA complementation group A): Fanconi anemia (ORPHA:84, occasional)
- SLCO2A1 (solute carrier organic anion transporter family member 2A1): Pachydermoperiostosis (ORPHA:2796, frequent)
- RAD51 (RAD51 recombinase): Fanconi anemia (ORPHA:84, occasional)
- FANCL (FA complementation group L): Fanconi anemia (ORPHA:84, occasional)
- KDM2B (lysine demethylase 2B): neurodevelopmental disorder with congenital cardiac defects and variable renal and ocular abnormalities (OMIM:621474, 1/1)
- HPGD (15-hydroxyprostaglandin dehydrogenase): Isolated nail clubbing (ORPHA:217059, frequent); Pachydermoperiostosis (ORPHA:2796, frequent); Cranio-osteoarthropathy (ORPHA:1525, frequent)
- RHBDF2 (rhomboid 5 homolog 2): Palmoplantar keratoderma-esophageal carcinoma syndrome (ORPHA:2198, occasional)
- XRCC2 (X-ray repair cross complementing 2): Fanconi anemia (ORPHA:84, occasional)

Phenotype: Clubbing of toes
Terminal broadening of the toes (distal phalanges of the toes).
Identifier: HP:0100760
Parent terms: is a Clubbing; is a Abnormal toe phalanx morphology
